microRNA set: USP8
Species: Homo sapiens
Database: miEAA, miRTarBase mature

microRNAs (17):
- hsa-miR-125b-5p
- hsa-miR-132-3p
- hsa-miR-155-5p
- hsa-miR-15a-3p
- hsa-miR-16-5p
- hsa-miR-183-5p
- hsa-miR-19a-3p
- hsa-miR-19b-3p
- hsa-miR-212-3p
- hsa-miR-374a-5p
- hsa-miR-4643
- hsa-miR-466
- hsa-miR-4753-5p
- hsa-miR-4789-3p
- hsa-miR-6768-3p
- hsa-miR-8066
- hsa-miR-95-5p
